Relations of Homo sapiens UBE4B in MSigDB transcription factor motif sets, through Pathway Commons

UBE4B has its expression controlled by ARNT; FOXO4; HNF1A; LEF1; MAFG; MAX; MAZ; MYC; NR1H4; PAX4; POU1F1; POU2F1; RELA; SMAD1; SMAD4; SP1; SREBF1; STAT3; TFCP2; TFDP1; YY1; ZBTB14; ZEB1.